RPL15
Homo sapiens, miEAA, miRTarBase mature

microRNAs (21):
hsa-miR-149-5p, hsa-miR-7-5p, hsa-miR-659-3p, hsa-miR-92a-3p, hsa-miR-224-5p, hsa-miR-218-5p, hsa-miR-4477a, hsa-miR-545-3p, hsa-miR-503-5p, hsa-miR-676-3p, hsa-miR-10a-5p, hsa-miR-218-1-3p, hsa-miR-20a-3p, hsa-miR-100-5p, hsa-miR-221-3p, hsa-miR-5009-3p, hsa-miR-615-3p, hsa-miR-590-3p, hsa-miR-221-5p, hsa-miR-342-3p, hsa-miR-589-3p
